Gene set: protein deubiquitination (GO:0016579)
Species: Caenorhabditis elegans
Database: WormEnrichr library GO Biological Process GeneRIF Predicted zscore
Set type: genes predicted for the term from their co-expression with genes already linked to it

Genes (200):
C13F10.6 skp-1 paa-1 Y14H12B.2 C08F8.3 gon-4 rtfo-1 F53F8.3 W04D2.4 nasp-2 taf-5 ari-1.2 zipt-2.4 C34C12.2 T16G12.6 ran-1 R144.10 mbtr-1 him-17 citk-2 gip-1 npp-2 B0001.8 ifet-1 eftu-2
msh-2 smg-4 zen-4 imb-2 DY3.8 san-1 set-22 edc-3 T22C1.1 efl-1 hrpf-1 mtr-4 npp-5 F41G3.6 wdr-48 capg-2 rfc-1 cul-1 act-2 sna-2 pri-1 gmpr-1 srrt-1 npp-10 pcn-1
dnj-23 emb-27 hel-1 rsd-6 F13B12.1 mus-101 vkmt-1 mcm-2 mcm-4 ari-1.3 snpc-4 set-5 lmn-1 C49F5.6 T19H12.2 otub-3 sdc-1 rgr-1 pes-2.2 ctf-18 pold-1 ddx-17 csn-1 melo-1 Y77E11A.7
rars-2 rnr-2 aly-3 rpa-1 npp-19 Y57A10A.13 rpb-2 set-24 hira-1 bath-42 vps-53 aptf-3 hrpf-2 ung-1 R11H6.5 tba-1 pash-1 ccep-97 dut-1 Y42H9B.3 T23G5.2 glh-3 bub-3 sur-6 hda-3
nonu-1 mlh-1 cdc-5L pqn-82 R02C2.1 pdk-1 prp-17 Y57A10A.8 F10E9.3 srdf-2.1 ctf-4 cyb-1 cec-6 rif-1.1 cku-70 hrpc-1 lin-35 apc-1 zyg-12 gcy-11 mog-1 mcm-3 K09E9.3 Y6D1A.1 plk-1
xpo-1 knl-1 lin-53 lex-1 tftc-3 parp-2 Y37D8A.4 H31G24.3 fzy-1 slc-17.2 jhdm-1 row-1 sut-6 npp-8 cfp-1 spt-16 drp-1 ubq-1 lrr-1 ZK1098.2 F56F11.4 mcm-5 fbxc-32 hcf-1 trxr-2
cfim-2 Y24F12A.1 rnh-2 eri-5 csn-4 ergo-1 F19B6.1 rpa-2 dpf-3 tim-1 syf-3 ceh-83 gld-3 Y71H2B.2 dsh-2 gip-2 rnr-1 ythc-2 B0205.1 tbcd-1 pold-2 rsp-7 ctnb-1 prp-31 kle-2
isw-1 mcm-7 xpg-1 rcor-1 ccch-5 D2030.8 prps-1 wdr-5.1 prmt-9 mcm-6 mcm-10 prp-19 R05H5.3 eri-1 cdk-1 hex-4 pes-2.1 patr-1 cid-1 F33D11.10 B0416.4 sftb-1 hsr-9 ulp-2 lin-65
